Sorex granarius: curated Gene Ontology annotations
Source: UniProt-GOA
Evidence codes: ISS sequence or structural similarity

mitochondrial inner membrane (cellular component, GO:0005743)
- MT-CYB (Cytochrome b): located in, ISS
